Compound: PD228434
Species: Homo sapiens
Database: Probes & Drugs

Targets (7):
- PTPN5 (protein tyrosine phosphatase non-receptor type 5): biochemical pActivity 5.25
- DUSP3 (dual specificity phosphatase 3): biochemical pActivity 5.43
- SAE1 (SUMO1 activating enzyme subunit 1): biochemical pActivity 4.9
- CTDSP1 (CTD small phosphatase 1): biochemical pActivity 5.66
- POLB (DNA polymerase beta): biochemical pActivity 5.1
- UBA2 (ubiquitin like modifier activating enzyme 2): biochemical pActivity 4.9
- PTPN11 (protein tyrosine phosphatase non-receptor type 11): biochemical pActivity 5.61
